Gene set: Large_Intestine-mature enterocyte
Species: Homo sapiens
Database: Harmonizome dataset Tabula Sapiens Gene-Cell Associations
Description: mature enterocyte from large intestine associated with CL_1000334 (Tabula Sapiens)
Set type: cell type
Association: gene-cell type associations by differential expression of gene across cell types
Measurement: gene expression by RNA-seq

Genes (100):
- TRPM6 (transient receptor potential cation channel subfamily M member 6)
- ENTPD8 (ectonucleoside triphosphate diphosphohydrolase 8)
- CEACAM7 (CEA cell adhesion molecule 7)
- SLC26A2 (solute carrier family 26 member 2)
- CEACAM1 (CEA cell adhesion molecule 1)
- CLCN2 (chloride voltage-gated channel 2)
- GPA33 (glycoprotein A33)
- PDE9A (phosphodiesterase 9A)
- HHLA2 (HHLA2 member of B7 family)
- TMIGD1 (transmembrane and immunoglobulin domain containing 1)
- BTNL8 (butyrophilin like 8)
- MUC12 (mucin 12, cell surface associated)
- SLC51A (solute carrier family 51 member A)
- CES3 (carboxylesterase 3)
- CLCA4 (chloride channel accessory 4)
- GUCA2A (guanylate cyclase activator 2A)
- AOC1 (amine oxidase copper containing 1)
- CEACAM5 (CEA cell adhesion molecule 5)
- LYPD8 (LY6/PLAUR domain containing 8)
- MEP1A (meprin A subunit alpha)
- MYO15B (myosin XVB)
- LTK (leukocyte receptor tyrosine kinase)
- SLC51B (SLC51 subunit beta)
- HSD3B2 (hydroxy-delta-5-steroid dehydrogenase, 3 beta- and steroid delta-isomerase 2)
- CDHR5 (cadherin related family member 5)
- BTNL3 (butyrophilin like 3)
- SCNN1B (sodium channel epithelial 1 subunit beta)
- KRT20 (keratin 20)
- PIGZ (phosphatidylinositol glycan anchor biosynthesis class Z (Gwada blood group))
- CNNM4 (cyclin and CBS domain divalent metal cation transport mediator 4)
- RETSAT (retinol saturase)
- MOGAT3 (monoacylglycerol O-acyltransferase 3)
- PLS1 (plastin 1)
- CA4 (carbonic anhydrase 4)
- GPR35 (G protein-coupled receptor 35)
- PRR5L (proline rich 5 like)
- HSD11B2 (hydroxysteroid 11-beta dehydrogenase 2)
- PTPRH (protein tyrosine phosphatase receptor type H)
- VILL (villin like)
- ITM2C (integral membrane protein 2C)
- PTPRR (protein tyrosine phosphatase receptor type R)
- PHGR1 (proline, histidine and glycine rich 1)
- FRRS1L (ferric chelate reductase 1 like)
- ITPKA (inositol-trisphosphate 3-kinase A)
- SCNN1G (sodium channel epithelial 1 subunit gamma)
- TPRN (taperin)
- MUC13 (mucin 13, cell surface associated)
- PAQR8 (progestin and adipoQ receptor family member 8)
- TMEM236 (transmembrane protein 236)
- PKIB (cAMP-dependent protein kinase inhibitor beta)
- AHCYL2 (adenosylhomocysteinase like 2)
- SELENBP1 (selenium binding protein 1)
- DHRS9 (dehydrogenase/reductase 9)
- EPHA10 (EPH receptor A10)
- SLC9A3 (solute carrier family 9 member A3)
- SLC67A1 (solute carrier family 67 member 1)
- TMEM171 (transmembrane protein 171)
- SULT1B1 (sulfotransferase family 1B member 1)
- WSCD1 (WSC domain sialate O sulfotransferase 1)
- MCOLN2 (mucolipin TRP cation channel 2)
- NHERF4 (NHERF family PDZ scaffold protein 4)
- SLC26A3 (solute carrier family 26 member 3)
- GSDMB (gasdermin B)
- CDHR2 (cadherin related family member 2)
- FSIP2 (fibrous sheath interacting protein 2)
- OR9Q2 (olfactory receptor family 9 subfamily Q member 2)
- MUC20 (mucin 20, cell surface associated)
- TLDC2 (TBC/LysM-associated domain containing 2)
- PHLPP2 (PH domain and leucine rich repeat protein phosphatase 2)
- GALNT12 (polypeptide N-acetylgalactosaminyltransferase 12)
- DQX1 (DEAQ-box RNA dependent ATPase 1)
- GCNT3 (glucosaminyl (N-acetyl) transferase 3, mucin type)
- TJP3 (tight junction protein 3)
- MTMR11 (myotubularin related protein 11)
- TRPM4 (transient receptor potential cation channel subfamily M member 4)
- SLC26A6 (solute carrier family 26 member 6)
- SMPDL3A (sphingomyelin phosphodiesterase acid like 3A)
- FABP1 (fatty acid binding protein 1)
- PADI2 (peptidyl arginine deiminase 2)
- MISP (mitotic spindle positioning)
- SULT1A2 (sulfotransferase family 1A member 2)
- ZNF575 (zinc finger protein 575)
- MYO7B (myosin VIIB)
- TMEM253 (transmembrane protein 253)
- GEN1 (GEN1 structure-specific endonuclease)
- LGALS9C (galectin 9C)
- IL17RE (interleukin 17 receptor E)
- ARHGEF16 (Rho guanine nucleotide exchange factor 16)
- ABHD3 (abhydrolase domain containing 3, phospholipase)
- CLDN23 (claudin 23)
- STYK1 (STY kinase 1)
- CASP5 (caspase 5)
- MYO1A (myosin IA)
- LLGL2 (LLGL scribble cell polarity complex component 2)
- SIRT6 (sirtuin 6)
- NR3C2 (nuclear receptor subfamily 3 group C member 2)
- LRRC66 (leucine rich repeat containing 66)
- TMPRSS2 (transmembrane serine protease 2)
- LMTK2 (lemur tail kinase 2)
- NR1I2 (nuclear receptor subfamily 1 group I member 2)
